Organism: Xenopus laevis
Source: Alliance of Genome Resources disease annotations
Evidence codes: IEA electronic annotation

Associated genes (2):
- slc37a4.L (solute carrier family 37 member 4 L homeolog): implicated via orthology, IEA based on SLC37A4 (Hsa)
- slc37a4.S (solute carrier family 37 member 4 S homeolog): implicated via orthology, IEA based on SLC37A4 (Hsa)

Disease: glycogen storage disease Ib
A glycogen storage disease I that has material basis in homozygous or compound heterozygous mutation in the G6PT1 gene (SLC37A4), which encodes glucose-6-phosphate translocase, on chromosome 11q23.
Identifier: DOID:0081330
Synonyms: glucose-6-phosphate transport defect; glycogen storage disease type IB; GSD1B; GSD Ib
Parent terms: is a autosomal recessive disease; is a glycogen storage disease I
